NONHSAG044579
Homo sapiens, miEAA, NPInter precursor

microRNAs (2):
- hsa-mir-181c
- hsa-mir-181d
